Compounds and their targets, Probes & Drugs
Organism: Homo sapiens

PD217611: AR (cellular pActivity 5.9)
PD217637: AR (cellular pActivity 5.91)
PD181880: AR (cellular pActivity 5.94)
SNIPER(AR)-8: AR (cellular pActivity 5.96)
PD217640: AR (cellular pActivity 5.96)
WAY-628730: AR (cellular pActivity 6.0)
PD217069: AR (cellular pActivity 6.0)
PD216897: AR (cellular pActivity 6.03)
MTX-23: AR (cellular pActivity 6.06); VHL (cellular pActivity 6.06)
PD217067: AR (cellular pActivity 6.08)
PD217638: AR (cellular pActivity 6.08)
SNIPER(AR)-2: AR (cellular pActivity 6.12)
BWA-522: AR (cellular pActivity 6.12); CRBN (cellular pActivity 6.12)
PD217034: AR (cellular pActivity 6.13)
(R)-UT-155: AR (cellular pActivity 6.22)
PD216715: AR (cellular pActivity 6.22)
PD217338: AR (cellular pActivity 6.24)
PD216886: AR (cellular pActivity 6.26)
PD181884: AR (cellular pActivity 6.27)
WAY-629049: AR (cellular pActivity 6.28)
PD181865: AR (cellular pActivity 6.29)
PD216863: AR (cellular pActivity 6.32)
PD181849: AR (cellular pActivity 6.36)
PD215950: AR (cellular pActivity 6.37)
PD181873: AR (cellular pActivity 6.4)
SARD279: AR (cellular pActivity 6.4)
ARD-1719: AR (cellular pActivity 6.41)
PD181437: AR (cellular pActivity 6.45)
PD173123: AR (cellular pActivity 6.46)
PROTAC AR-V7 degrader-1: AR (cellular pActivity 6.49)
NSC52361: AR (cellular pActivity 6.51)
VPC-14228: AR (cellular pActivity 6.52)
ARD-1705: AR (cellular pActivity 6.54)
CH5137291: AR (cellular pActivity 6.58)
PD217211: AR (cellular pActivity 6.58)
PD217210: AR (cellular pActivity 6.68)
PD180511: AR (cellular pActivity 6.69)
PD181845: AR (cellular pActivity 6.7)
PD217097: AR (cellular pActivity 6.7)
WAY-255348: AR (cellular pActivity 6.71); NR3C2 (cellular pActivity 5.43); PGR (antagonist; biochemical pActivity 8.16; cellular pActivity 8.35)
